Hedgehog signaling pathway (HS pathway)
Therapeutic Target Database, successful target



Drugs by highest clinical status
Approved: Itraconazole (inhibitor); PF-04449913 (inhibitor)
Phase 2: Patidegib (inhibitor); ENV-101
